Organism: Homo sapiens
Source: Gene Ontology annotations
Aspect: biological process
Evidence codes: IEA electronic annotation; ISS sequence or structural similarity

Genes annotated directly (1):
- ANXA1 (annexin A1): involved in, ISS; IEA

Further genes annotated to more specific terms (132):
- AGER (advanced glycosylation end-product specific receptor)
- AIM2 (absent in melanoma 2)
- APOA1 (apolipoprotein A1)
- APP (amyloid beta precursor protein)
- ARG2 (arginase 2)
- ARRB2 (arrestin beta 2)
- AZU1 (azurocidin 1)
- CALCA (calcitonin related polypeptide alpha)
- CAMP (cathelicidin antimicrobial peptide)
- CARD16 (caspase recruitment domain family member 16)
- CARD17P (caspase recruitment domain family member 17, pseudogene)
- CARD18 (caspase recruitment domain family member 18)
- CARD8 (caspase recruitment domain family member 8)
- CASP1 (caspase 1)
- CASP8 (caspase 8)
- CCL19 (C-C motif chemokine ligand 19)
- CCL3 (C-C motif chemokine ligand 3)
- CCR7 (C-C motif chemokine receptor 7)
- CD33 (CD33 molecule)
- CD36 (CD36 molecule (CD36 blood group))
- CEACAM1 (CEA cell adhesion molecule 1)
- CLEC7A (C-type lectin domain containing 7A)
- CPTP (ceramide-1-phosphate transfer protein)
- CX3CL1 (C-X3-C motif chemokine ligand 1)
- CX3CR1 (C-X3-C motif chemokine receptor 1)
- EGR1 (early growth response 1)
- ELF4 (E74 like ETS transcription factor 4)
- ERRFI1 (ERBB receptor feedback inhibitor 1)
- F2R (coagulation factor II thrombin receptor)
- F2RL1 (F2R like trypsin receptor 1)
- FFAR1 (free fatty acid receptor 1)
- FFAR4 (free fatty acid receptor 4)
- FOXP1 (forkhead box P1)
- FZD5 (frizzled class receptor 5)
- GAS6 (growth arrest specific 6)
- GBP5 (guanylate binding protein 5)
- GHRL (ghrelin and obestatin prepropeptide)
- GHSR (growth hormone secretagogue receptor)
- GIT1 (GIT ArfGAP 1)
- GLTPD2 (glycolipid transfer protein domain containing 2)
- GSDMD (gasdermin D)
- GSTP1 (glutathione S-transferase pi 1)
- HAVCR2 (hepatitis A virus cellular receptor 2)
- HK1 (hexokinase 1)
- HMGB1 (high mobility group box 1)
- HMGB1P1 (high mobility group box 1 pseudogene 1)
- HSPB1 (heat shock protein family B (small) member 1)
- IFI16 (interferon gamma inducible protein 16)
- IFNG (interferon gamma)
- IGF1 (insulin like growth factor 1)
- IGHD (immunoglobulin heavy constant delta)
- IL10 (interleukin 10)
- IL16 (interleukin 16)
- IL17A (interleukin 17A)
- IL1A (interleukin 1 alpha)
- IL1B (interleukin 1 beta)
- IL1R2 (interleukin 1 receptor type 2)
- IL1RAP (interleukin 1 receptor accessory protein)
- IL6 (interleukin 6)
- INAVA (innate immunity activator)
- ISL1 (ISL LIM homeobox 1)
- JAK2 (Janus kinase 2)
- LGALS9 (galectin 9)
- LILRA2 (leukocyte immunoglobulin like receptor A2)
- LILRA5 (leukocyte immunoglobulin like receptor A5)
- LILRB4 (leukocyte immunoglobulin like receptor B4)
- LPL (lipoprotein lipase)
- MALT1 (MALT1 paracaspase)
- MEFV (MEFV innate immunity regulator, pyrin)
- MIR101-1 (microRNA 101-1)
- MIR132 (microRNA 132)
- MIR142 (microRNA 142)
- MIR144 (microRNA 144)
- MIR181A2 (microRNA 181a-2)
- MIR181C (microRNA 181c)
- MIR181D (microRNA 181d)
- MIR195 (microRNA 195)
- MIR204 (microRNA 204)
- MIR206 (microRNA 206)
- MIR27B (microRNA 27b)
- MIR361 (microRNA 361)
- MIR488 (microRNA 488)
- MIR708 (microRNA 708)
- MIR766 (microRNA 766)
- MIR877 (microRNA 877)
- MIR920 (microRNA 920)
- MIR98 (microRNA 98)
- MT-RNR2 (mitochondrially encoded 16S RNA)
- MYD88 (MYD88 innate immune signal transduction adaptor)
- NAIP (NLR family apoptosis inhibitory protein)
- NLRC4 (NLR family CARD domain containing 4)
- NLRP1 (NLR family pyrin domain containing 1)
- NLRP10 (NLR family pyrin domain containing 10)
- NLRP12 (NLR family pyrin domain containing 12)
- NLRP2 (NLR family pyrin domain containing 2)
- NLRP3 (NLR family pyrin domain containing 3)
- NLRP7 (NLR family pyrin domain containing 7)
- NOD1 (nucleotide binding oligomerization domain containing 1)
- NOD2 (nucleotide binding oligomerization domain containing 2)
- NR1H4 (nuclear receptor subfamily 1 group H member 4)
- ORM1 (orosomucoid 1)
- ORM2 (orosomucoid 2)
- P2RX7 (purinergic receptor P2X 7)
- PANX1 (pannexin 1)
- PANX2 (pannexin 2)
- PANX3 (pannexin 3)
- PML (PML nuclear body scaffold)
- PYCARD (PYD and CARD domain containing)
- PYDC1 (pyrin domain containing 1)
- PYDC2 (pyrin domain containing 2)
- RAD21 (RAD21 cohesin complex component)
- RELA (RELA proto-oncogene, NF-kB subunit)
- RIPK2 (receptor interacting serine/threonine kinase 2)
- S100A13 (S100 calcium binding protein A13)
- SAA1 (serum amyloid A1)
- SERPINB1 (serpin family B member 1)
- SIRPA (signal regulatory protein alpha)
- SMAD3 (SMAD family member 3)
- STAT3 (signal transducer and activator of transcription 3)
- STMP1 (short transmembrane mitochondrial protein 1)
- TLR4 (toll like receptor 4)
- TLR6 (toll like receptor 6)
- TLR8 (toll like receptor 8)
- TMED10 (transmembrane p24 trafficking protein 10)
- TNF (tumor necrosis factor)
- TNFAIP3 (TNF alpha induced protein 3)
- TREM2 (triggering receptor expressed on myeloid cells 2)
- TRIM16 (tripartite motif containing 16)
- TYROBP (transmembrane immune signaling adaptor TYROBP)
- USP50 (ubiquitin specific peptidase 50)
- WNT5A (Wnt family member 5A)
- ZC3H12A (zinc finger CCCH-type containing 12A)

GO term: regulation of interleukin-1 production
Any process that modulates the frequency, rate, or extent of interleukin-1 production.
Identifier: GO:0032652
Synonyms: regulation of IL-1 production
Parent terms: is a regulation of cytokine production
Regulates: regulates interleukin-1 production
Child terms with annotated genes: regulation of interleukin-1 alpha production (12); regulation of interleukin-1 beta production (113); negative regulation of interleukin-1 production (56); positive regulation of interleukin-1 production (74)
